Organism: Canis lupus familiaris
Source: Gene Ontology annotations
Aspect: biological process
Evidence codes: IBA biological aspect of ancestor; IEA electronic annotation

Genes annotated directly (4):
- MTLN (mitoregulin): involved in, IEA
- POPDC1 (popeye domain cAMP effector 1): involved in, IBA; IEA
- POPDC2 (popeye domain cAMP effector 2): involved in, IBA; IEA
- POPDC3 (popeye domain cAMP effector 3): involved in, IBA; IEA

Further genes annotated to more specific terms (99):
- A0A8I3ML75
- A0A8I3PEZ2
- A0A8I3PVT0
- A0A8I3Q9G4
- ACTA1 (actin alpha 1, skeletal muscle)
- ACTN2 (actinin alpha 2)
- ACVR1 (activin A receptor type 1)
- ADAMTS5 (ADAM metallopeptidase with thrombospondin type 1 motif 5)
- ADGRB3 (adhesion G protein-coupled receptor B3)
- ALPK2 (alpha kinase 2)
- ALPK3 (alpha kinase 3)
- ANHX (anomalous homeobox)
- ASB2 (ankyrin repeat and SOCS box containing 2)
- BMP10 (bone morphogenetic protein 10)
- BMP4 (bone morphogenetic protein 4)
- BMPR1A (bone morphogenetic protein receptor type 1A)
- CAR1 (syncytin-Car1)
- CASQ2 (calsequestrin 2)
- CAV2 (caveolin 2)
- CD9 (CD9 molecule)
- CFLAR (CASP8 and FADD like apoptosis regulator)
- CSRP1 (cysteine and glycine rich protein 1)
- CSRP2 (cysteine and glycine rich protein 2)
- CSRP3 (cysteine and glycine rich protein 3)
- DOCK1 (dedicator of cytokinesis 1)
- DOCK2 (dedicator of cytokinesis 2)
- DOCK5 (dedicator of cytokinesis 5)
- FER1L5 (fer-1 like family member 5)
- FHL2 (four and a half LIM domains 2)
- FHOD3 (formin homology 2 domain containing 3)
- FLII (FLII actin remodeling protein)
- GREM1 (gremlin 1, DAN family BMP antagonist)
- HEY2 (hes related family bHLH transcription factor with YRPW motif 2)
- IGSF22 (immunoglobulin superfamily member 22)
- IRX3 (iroquois homeobox 3)
- ISL1 (ISL LIM homeobox 1)
- KDM6B (lysine demethylase 6B)
- KLHL40 (kelch like family member 40)
- KLHL41 (kelch like family member 41)
- LMOD1 (leiomodin 1)
- LMOD2 (leiomodin 2)
- LMOD3 (leiomodin 3)
- LRRC10 (leucine rich repeat containing 10)
- MAML1 (mastermind like transcriptional coactivator 1)
- MESP1 (mesoderm posterior bHLH transcription factor 1)
- MYBPC1 (myosin binding protein C1)
- MYBPC2 (myosin binding protein C2)
- MYBPC3 (myosin binding protein C3)
- MYBPH (myosin binding protein H)
- MYBPHL (myosin binding protein H like)
- MYH11 (myosin heavy chain 11)
- MYH7 (myosin heavy chain 7)
- MYL12B (myosin light chain 12B)
- MYLK3 (myosin light chain kinase 3)
- MYMK (myomaker, myoblast fusion factor)
- MYMX (myomixer, myoblast fusion factor)
- MYOCD (myocardin)
- MYOD1 (myogenic differentiation 1)
- MYOM1 (myomesin 1)
- MYOM2 (myomesin 2)
- MYOM3 (myomesin 3)
- MYORG (myogenesis regulating glycosidase)
- MYOZ2 (myozenin 2)
- MYOZ3 (myozenin 3)
- MYPN (myopalladin)
- NEB (nebulin)
- NEBL (nebulette)
- NEURL2 (neuralized E3 ubiquitin protein ligase 2)
- NKX2-6 (NK2 homeobox 6)
- NPHS1 (NPHS1 adhesion molecule, nephrin)
- NRAP (nebulin related anchoring protein)
- PDGFRA (platelet derived growth factor receptor alpha)
- PDGFRB (platelet derived growth factor receptor beta)
- PGM5 (phosphoglucomutase 5)
- PLEC (plectin)
- PRICKLE1 (prickle planar cell polarity protein 1)
- PROX1 (prospero homeobox 1)
- PTGFRN (prostaglandin F2 receptor inhibitor)
- RYR1 (ryanodine receptor 1)
- SDC1 (syndecan 1)
- SELENON (selenoprotein N)
- SHOX2 (SHOX homeobox 2)
- SIK1 (salt inducible kinase 1)
- SIX1 (SIX homeobox 1)
- SIX4 (SIX homeobox 4)
- SKI (SKI proto-oncogene)
- SORT1 (sortilin 1)
- TBX5 (T-box transcription factor 5)
- TCAP (titin-cap)
- TMEM182 (transmembrane protein 182)
- TMOD1 (tropomodulin 1)
- TMOD3 (tropomodulin 3)
- TMOD4 (tropomodulin 4)
- TNNT1 (troponin T1, slow skeletal type)
- TNNT2 (troponin T2, cardiac type)
- TNNT3 (troponin T3, fast skeletal type)
- TTN (titin)
- WDR1 (WD repeat domain 1)
- WNT3A (Wnt family member 3A)

GO term: striated muscle cell differentiation
The process in which a relatively unspecialized cell acquires specialized features of a striated muscle cell; striated muscle fibers are divided by transverse bands into striations, and cardiac and voluntary muscle are types of striated muscle.
Identifier: GO:0051146
Parent terms: is a muscle cell differentiation
Child terms with annotated genes: myotube differentiation (26); striated muscle cell development (76); cardiac muscle cell differentiation (37)
